# cellular response to flavonoid

Organism: Gallus gallus
Source: Gene Ontology annotations
Aspect: biological process
Evidence codes: IEA electronic annotation

Any process that results in a change in state or activity of a cell (in terms of movement, secretion, enzyme production, gene expression, etc.) as a result of a flavonoid stimulus.

Genes annotated directly (1):
- IP6K2 (inositol hexakisphosphate kinase 2): involved in, IEA

Identifier: GO:1905396
Parent terms: is a cellular response to oxygen-containing compound; is a response to flavonoid
